Toona sinensis: curated Gene Ontology annotations
Source: UniProt-GOA
Evidence codes: EXP inferred from experiment; IDA direct assay

(R)-limonene synthase activity (molecular function, GO:0034002)
- TPS1 (Sesquiterpene synthase 1): enables, IDA PMID:23072391

alpha-humulene synthase activity (molecular function, GO:0080017)
- TPS2 (Sesquiterpene synthase 2): enables, EXP PMID:21818683; enables, EXP PMID:23072391

beta-elemene synthase activity (molecular function, GO:0102889)
- TPS2: enables, IDA PMID:23072391

sesquiterpene synthase activity (molecular function, GO:0010334)
- TPS1: enables, IDA PMID:23072391
- TPS2: enables, IDA PMID:23072391

mitochondrion (cellular component, GO:0005739)
- TPS1: located in, IDA PMID:23072391

limonene biosynthetic process (biological process, GO:0046250)
- TPS1: involved in, IDA PMID:23072391

sesquiterpene biosynthetic process (biological process, GO:0051762)
- TPS1: involved in, IDA PMID:23072391
- TPS2: involved in, IDA PMID:23072391
